pyruvate decarboxylase deficiency pathway
Rattus norvegicus, Rat Genome Database Pathway Ontology annotations

Identifier: PW:0001752
Synonyms: pyruvate dehydrogenase complex deficiency pathway; pyruvate dehydrogenase deficiency pathway
Parent terms: is a inborn error of pyruvate metabolism pathway
Child terms with annotated genes: pyruvate dehydrogenase E1 deficiency pathway (21); pyruvate dehydrogenase E2 deficiency pathway (21); pyruvate dehydrogenase E3 deficiency pathway (21)
Evidence codes: ISO sequence orthology

Genes annotated directly: ISO from SMPDB (21):
Acaca, Acat1, Acot12, Acss2, Acyp1, Akr1b1, Aldh2, Dlat, Dld, Glo1, Grhpr, Hagh, Ldhd, Mdh1, Me1, Me2, Pc, Pck1, Pdha1, Pdhb, Pklr

Further genes annotated to more specific terms (16):
- Aco2 (aconitase 2)
- Cs (citrate synthase)
- Dlst (dihydrolipoamide S-succinyltransferase)
- Fh (fumarate hydratase)
- Idh3a (isocitrate dehydrogenase (NAD(+)) 3 catalytic subunit alpha)
- Idh3b (isocitrate dehydrogenase (NAD(+)) 3 non-catalytic subunit beta)
- Idh3g (isocitrate dehydrogenase (NAD(+)) 3 non-catalytic subunit gamma)
- Mdh2 (malate dehydrogenase 2)
- Mpc1 (mitochondrial pyruvate carrier 1)
- Ogdh (oxoglutarate dehydrogenase)
- Sdha (succinate dehydrogenase complex flavoprotein subunit A)
- Sdhb (succinate dehydrogenase complex iron sulfur subunit B)
- Sdhc (succinate dehydrogenase complex subunit C)
- Sdhd (succinate dehydrogenase complex subunit D)
- Suclg1 (succinate-CoA ligase GDP/ADP-forming subunit alpha)
- Suclg2 (succinate-CoA ligase GDP-forming subunit beta)
